Organism: Arabidopsis thaliana
Source: Plant Cistrome DAP-seq (O'Malley et al. 2016)
Assay: DAP-seq on PCR-amplified, unmethylated leaf genomic DNA
Peaks: 558
Target rule: peak summit from 1,000 bp upstream to 200 bp downstream of the gene start

Genes with a peak near their start (280):
4CL1, A/N-InvA, ABCB3, ABCI17, ACR11, ACR12, ALPHA-VPE, ANTR2, APG5, ARD3, ARR9, ASG3, AT1G01225, AT1G03140, AT1G03150, AT1G05785, AT1G06000, AT1G06010, AT1G06030, AT1G12451, AT1G16500, AT1G16870, AT1G18335, AT1G20500, AT1G20970,
AT1G21680, AT1G22110, AT1G25375, AT1G29120, AT1G29640, AT1G48750, AT1G48820, AT1G48960, AT1G49850, AT1G51355, AT1G58265, AT1G61970, AT1G65240, AT1G65250, AT1G65720, AT1G74140, AT1G75280, AT1G76600, AT1G79160, AT1G80910, AT2G01010, AT2G01020, AT2G01021, AT2G01023, AT2G01580,
AT2G02610, AT2G08986, AT2G10260, AT2G16586, AT2G18240, AT2G18520, AT2G20250, AT2G23890, AT2G29430, AT2G29770, AT2G29780, AT2G29800, AT2G29810, AT2G32905, AT2G32910, AT2G37140, AT2G39390, AT2G39400, AT2G42150, AT2G42955, AT2G43120, AT2G44304, AT2G47640, AT3G01160, AT3G01170,
AT3G02420, AT3G02430, AT3G03410, AT3G03420, AT3G06320, AT3G08780, AT3G08790, AT3G11100, AT3G11110, AT3G11780, AT3G11800, AT3G12130, AT3G12460, AT3G12870, AT3G13223, AT3G13224, AT3G14380, AT3G14880, AT3G15940, AT3G16280, AT3G22560, AT3G22770, AT3G25727, AT3G29230, AT3G42160,
AT3G44190, AT3G49970, AT3G50650, AT3G50651, AT3G50850, AT3G52060, AT3G52070, AT3G52690, AT3G53400, AT3G53402, AT3G60480, AT3G60490, AT3G62860, AT3G63020, AT4G01810, AT4G03150, AT4G10500, AT4G10940, AT4G15010, AT4G15020, AT4G16748, AT4G20080, AT4G23880, AT4G23882, AT4G24530,
AT4G26095, AT4G26480, AT4G28380, AT4G34630, AT5G01030, AT5G01070, AT5G01542, AT5G02025, AT5G03400, AT5G03406, AT5G04750, AT5G05250, AT5G10340, AT5G11870, AT5G13760, AT5G14390, AT5G16980, AT5G17000, AT5G17073, AT5G18190, AT5G18200, AT5G18790, AT5G20580, AT5G21125, AT5G22450,
AT5G25070, AT5G25080, AT5G37980, AT5G38000, AT5G45180, AT5G46595, AT5G47590, AT5G49555, AT5G49560, AT5G51830, AT5G52220, AT5G54540, AT5G57567, AT5G57650, AT5G57655, AT5G59990, AT5G61820, AT5G61830, AT5G63290, AT5G63300, AT5G64490, AT5G64500, AT5G64550, AT5G64552, AT5G65130,
AT5G65260, AT5G65925, AT5G66770, AT5G66910, ATAF2, ATZW10, bZIP52, CAF1b, CBF4, CLE27, CRR3, CYP705A5, CYP76C1, DHAR2, DHDPS1, DJ1A, DMR6, DOF4.7, eIF4E3, emb1441, ERF12, ERF2, EXL3, FH6, FZL,
GAMMA-H2AX, GATA15, GIP1, GolS10, GPX6, GSTU22, GSTU7, HDA9, HDG12, hemb2, HSL1, IGMT5, IQD22, ITPK1, KCO1, KCO2, KNAT4, KRP6, LACS7, LBD18, LHT7, LSU3, MAC5A, MAPKKK6, MAPKKK7,
MAX2, MBD4, MEE3, MEF18, MFP2, MGT1, MGT7, MRPL11, MYB3R-3, MYB43, MYB5, NAC004, NAC006, NAC032, NDT2, NIMIN-2, NIMIN1, NTL8, PAP24, PDV2, PFI, PID, PIP5K6, PNC2, PPa2,
PRPL28, PSAE-2, PTAC3, RABA4a, RAD9, RDR1, RFNR2, RH1, RIPK, SESA5, SIB1, SNOR37-2, SQE6, SQS1, SRF3, SRPK4, SSP5, STV1, SUO, TAS3, TK1a, TOZ, TSO1, TTL, TTL4,
UGT88A1, UPL7, WRKY51, WRKY62, ZIP7

Regulon: TGA3 binding targets
Family: bZIP
Product: transcription factor TGA3
GEO sample: GSM1925782
